Organism: Xenopus laevis
Source: Alliance of Genome Resources disease annotations
Evidence codes: IEA electronic annotation

Associated genes (2):
- tgfbi.S (transforming growth factor beta induced S homeolog): implicated via orthology, IEA based on TGFBI (Hsa)
- tgfbi.L (transforming growth factor beta induced L homeolog): implicated via orthology, IEA based on TGFBI (Hsa)

Disease: epithelial basement membrane dystrophy
An epithelial and subepithelial dystrophy that is characterized by sheet-like areas of basement membrane originating from the basal epithelial cells of the corneal epithelium and extending superficially into the epithelium.
Identifier: DOID:0060447
Synonyms: anterior basement membrane corneal dystrophy; Cogan corneal dystrophy; corneal dystrophy, Cogan type; Corneal Dystrophy, Map-Dot-Fingerprint Type; EBMD; map-dot-fingerprint dystrophy of cornea
Parent terms: is a autosomal dominant disease; is a Cogan syndrome; is a epithelial and subepithelial dystrophy
